Organism: Mus musculus
Source: miEAA, miRBase Seed family mature

microRNAs (1):
mmu-miR-3620-3p

microRNA set: UGCUCAG
